septin complex
Sus scrofa, Gene Ontology annotations

A protein complex containing septins. Typically, these complexes contain multiple septins and are oligomeric.

Identifier: GO:0031105
Parent terms: is a protein-containing complex; part of cell cortex; part of septin cytoskeleton
Aspect: cellular component
Evidence codes: IBA biological aspect of ancestor; IEA electronic annotation

Genes annotated directly (1):
- SEPTIN7 (septin 7): part of, IEA; IBA

Genes annotated directly: part of, IBA; IEA (8):
SEPTIN9, SEPTIN1, SEPTIN2, SEPTIN4, SEPTIN10, SEPTIN5, SEPTIN14, SEPTIN11

Genes annotated directly: part of, IEA (4):
SEPTIN12, SEPTIN3, SEPTIN6, SEPTIN8
